Organism: Mus musculus
Source: ChIP-Atlas target genes
Method: ChIP-seq peaks within 5 kb of the transcription start site, averaged over public experiments; at most 1,000 genes are listed

Genes ranked by mean peak score (998):
Tmem125, Tcstv3, Brox, Aida, Cldn34d, Sfi1, Pip4p1, Asmt, Gm51573, Atp6v1h, Mfsd1, Ankrd28, Mphosph9, Mtrfr, Ciart, Dtd1, Zfp292, Sspn, Pgap2, Nup98, Tmem192, Kifap3, Cltc, Insm2, Duxf4,
Dux, Trim41, Sprr2a2, Sprr2a1, Tsn, Supt16, Fam184b, Nufip1, Gpalpp1, Ddx55, Pex12, Ap2b1, Vmn1r2, Cited2, Ddx18, Grk5, Selenot, Eid1, Nup50, Vmn1r30, Abracl, Xkr7, Pdp1, P4hb, Trit1,
Tom1l2, Drc3, Glul, A130010J15Rik, Rgs20, Hps5, Gtf2h1, Scaf11, Rfc3, Snapin, Mccc1, Lamtor5, Cpq, Cat, Nfx1, Rdh14, Fbxo7, Faf1, Cul5, Zzz3, Ddhd2, Zfp268, Tbkbp1, Gpr150, Atp6v1e1,
Nfkb2, Stk32c, Qdpr, Clrn2, Atxn2, 2310011J03Rik, Pbrm1, Commd6, Cks2, Zfp119a, Nat10, Mtg1, Hddc2, Fut8, Dis3l, Cd47, Tes, Zfp764, Ulbp3, Trmo, Or6c204, Spaca7b, Zranb2, Prdx1, Med17,
Aldh3a2, Vps13b, Hsd17b12, Dtx4, Plgrkt, Uqcc6, Zkscan8, Zfp433, Serinc1, Rab32, Pole4, Gm32687, H4c2, H4c1, H3c1, H1f1, Phf7, Nbn, Bzw2, Bap1, Ankmy2, Cry1, Acin1, Zeb1, Taf9,
Rad17, Nudt19, Lss, Kdsr, Bax, Ak6, Plcxd2, Pih1d2, Nkapd1, Eef1akmt2, Sec24a, Rmnd5a, Anapc5, Rela, Rpf2, Or1b1, Zc3h8, Sumf1, Psmd14, Cwc22, Slc25a36, Septin2, Rbm33, Hdlbp, Ccnt2,
Phox2a, Ccdc91, H4c18, H2bc24, H2bc23, H2ac24, H2ac23, Derl1, Slc25a46, Psmd12, Rhobtb2, Ppm1a, Vps26a, Lactb2, Zfp263, Ulk2, Tyw5, Trap1, Maip1, Xrcc6, Pygb, Plscr4, Desi1, Focad, Ythdf2,
Ythdc1, Tnrc6a, Spidr, Sgo1, Luc7l, Dnajb9, Cabin1, Fbxo30, Cstf1, Aurka, Atg10, Ywhag, Map3k8, Gm1979, Sp110, Asb7, Zfp979, Washc4, Ppp1r3c, Pms2, Mrps28, Lrp11, Gtf2a1, Aimp2, Rsad1,
Ncoa4, Ltn1, Atp2b1, Xpo6, Dis3l2, Celsr3, Thoc5, Rbm43, Polg2, Cdk5rap3, Zfp36l2, Zbtb35, Farsa, Adss, Slain2, Oxa1l, Kmt2c, Ddx5, Cep95, Ssbp1, Rab18, Pik3c2a, Or2y17, Nkpd1, Mettl18,
Marchf8, Lta4h, Ins1, Gmps, Dus4l, Cog5, BC055324, Atxn7l3b, Adprh, AW549877, Rnls, Nt5c, Stambpl1, Kti12, Insr, Zfp771, Zfp688, Nt5dc1, H4c9, H2bc11, H2ac11, Etv6, Drd1, Dbr1, Aacs,
Afg2a, Nudt6, H4c14, Eif3h, Atad2, 2310057M21Rik, Uqcrc2, Tmem267, Sco1, D16Ertd472e, Adprm, Pdcd11, Mbd5, Iqsec3, Glo1, E2f8, Atp5mk, Crebzf, Cops7a, Urgcp, Tssk6, Rubcn, Ndufa13, Lsm1, Fyttd1,
Bag4, Vdac2, Vac14, Daam1, Coq3, Scgb1b3, Slc33a2, Lasp1, Gpt, Zfp36, Ube3a, Sri, Rpl5, Prrg4, Or2f1b, Zscan18, Vmn1r56, Stk26, Spink10, Rrm2b, Rft1, Rdh5, Rapgef6, Pstk, Pex2,
Nsd3, Nfix, Mrpl15, Mad2l1, Lypla1, Letm2, Itgb1bp1, Ints14, Heatr6, H4c11, H3c15, H3c14, H2ac19, H2ac18, Fbxo38, Cpsf3, Cdk12, Canx, Samtor, Bloc1s1, Tprkb, Topors, Tmprss11d, Tzmp1, Slc25a37,
Phospho1, Nat8f1, Washc1, Trim44, Klhl9, Impdh1, Hdgf, Cers2, Arl14ep, Anxa9, Zfp619, Neurl2, L2hgdh, Dmac2l, Ctsa, Calr3, 2300009A05Rik, 1700030K09Rik, Taf8, Srd5a3, Narf, Dgat2, Cdc42se2, Ccnd3, Wdr89,
Swap70, Spry1, Selenos, Rab10, Ptger4, Msra, Cmtm6, Chlsn, Zfp661, Ybx1, Ptp4a1, Mrps5, Akap9, Ado, Kif11, Gpr19, Endod1, Zbtb21, Trim8, H4c12, H2bc15, H2ac15, Fbxl4, Ubald1, Setd1a,
Rbm25, Lnpep, Hyls1, Gcsh, Dennd6b, Cdca7, H3c13, H2bc18, Zfp963, Zcchc7, Zbtb8os, Rbbp4, Phospho2, Pdk1, Pde12, Mccc2, Fcgr3, Cfap210, Zwint, Zfp982, Zfp445, Zfp119b, Zfand5, Uqcc1, Tnks2,
Smim17, Smc2, Pum1, Prr14l, Pmch, Pfkm, Pcm1, Orc4, Nsun3, Ndufaf4, Ndrg1, Mterf1b, Litaf, Itfg2, Immt, Hps3, Haus6, H4c8, H3c8, H2ac10, Gm33989, Fam227b, Eif2s2, Dtwd1, Cldn34c4,
Bbs10, Atf7ip, Agk, Abhd10, Ubxn4, Serac1, Rpp21, Hs1bp3, Gtf2h5, Gm13057, Gm13040, Ccdc142, Wbp11, Pnma1, Mtch2, Gadd45b, BC049715, Agpat5, Zfp28, Txn1, Tnfrsf21, Taf12, Afg2b, Slc36a1, Phf2,
Nckap5l, N4bp3, Trip11, Hnrnpm, Erap1, Ctsz, Cd44, Dnaaf10, Shq1, Poln, Pno1, Haus3, Tuft1, Pmf1, Pik3r1, Rab6a, Rrn3, Nsf, Klhl24, Irf1, Hk1, Eif5a2, Calr, Uqcrq, Skp1,
Osbpl5, Nop14, Gtf2h2, Grk4, Gdf9, Ccnh, Wdr20, Clpx, Znhit6, Stam, Nek2, Mlh1, Lcmt2, Epm2aip1, Mapda, Wdr36, Tnfsf9, Tmem68, Tmem50a, Tm9sf1, Tia1, Tgs1, Stard6, Ssu72, Srsf7,
Srp54c, Srp54b, Spg11, Smg7, Slc24a3, Sf3b3, Rpp25, Riox2, Recql, Or4k48, Nudcd1, Nrdc, Myl4, Mms22l, Kansl1, Hnrnpf, Golt1b, Eny2, Cox18, Cog4, Chordc1, Cdyl, Cdc27, Actr3, 4930503L19Rik,
Zfp984, Vcp, Slc41a1, Sigmar1, Rbm12b2, Niban1, Frg2f1, Foxj3, Zmym5, Ric1, Pbld2, Lin9, Hnrnph3, Herc4, Eef1a1, Ctcf, Atp5mc2, Acsl5, 3110040M04Rik, Tmem185b, Srp9, Nelfa, Cse1l, Cdk20, Ankrd12,
Ttc32, Rrs1, Pdss1, Pank1, Ostf1, Nmrk1, Gpd2, Ccny, Adhfe1, Zfp647, Tle4, Prepl, Grb10, Camkmt, Becn1, Slc12a2, Ptpn2, Prmt6, Micu3, Kif5b, H3c7, H2bc9, Elp1, Abitram, Zfp36l1,
Rcn1, Pcdha7, Nup205, Slc60a2b, H3c4, H2bc8, H2bc7, H2ac8, H2ac7, Gm38667, Gdi2, Zfp341, Zcchc2, Ybey, Vps13a, Tex264, Sfpq, Ptcd2, Nup133, Nfatc3, Mrps27, Mcm3ap, Hjurp, Gmfb, Ercc4,
E2f7, Coa7, A730008H23Rik, Zfp267, Tmem123, Terf1, Tcf12, Slc5a6, Saysd1, Pstpip1, Psme3, Nip7, Mdfic, H3c3, H2bc3, Gm9949, Dnajb6, Cog8, Atraid, Adrb2, Rnf14, Rbsn, Mrpl40, Me2, Klf13,
Hira, Cflar, AY761185, Zmym6, Tox2, Ss18l2, Sec22c, Larp4, Atp10a, Actl6b, Zfp959, Ythdf3, Vma21, Ttc14, Tpd52, Thumpd2, Tgfbrap1, Srp54a, Slc30a3, Sgo2a, Rps20, Rpl37, Rp9, Ranbp2, Pyurf,
Prdx3, Ppp4r3b, Pdss2, Osbp2, Or4f61, Or9m1, Ncapg, Hemk2, Mtpn, Med7, Mak16, Lrrc57, Kiz, Kif23, Jmy, Iqcb1, Haus2, H3c6, H3c2, Gtpbp8, Glg1, Galc, Eaf2, Dnajb1, Dars1,
Phaf1, Ccdc174, Bloc1s6, B230307C23Rik, Asxl1, Aph1c, AI597479, 9430015G10Rik, Prr23a4, Sltm, Slc19a2, Ska3, Pggt1b, Mrpl57, Hsph1, H4c6, H1f3, Ggps1, Cnpy3, Arid4b, Zfp398, Ten1, Srek1, Scand1, Rraga,
Prnp, Prn, Pprc1, Poglut3, Pfn2, Cnbd2, Actb, Acox1, Qng1, Vkorc1, Ube3d, Stap2, Sdad1, Rpl26, Prss53, Ppp4r1, Nfkbiz, Mpnd, Hspa5, Hnrnpa2b1, Gde1, Eapp, Dusp4, Dop1a, Crppa,
Cbx3, C2cd2, Atp6v1c1, Armc8, Yeats2, Slf2, Gfpt1, Exosc3, Eef2, Cycs, Cotl1, Aprt, Trim62, Tra2b, Snapc5, Slc49a4, Rbks, Mphosph8, Morc2a, Mex3c, H2bc4, H2ac6, Gcnt1, Cartpt, Babam2,
Washc2, Tmem14c, Tmem126a, Rnmt, Marchf11, Ifngr1, Gypc, Gtf2b, Mims1, Eif4b, Clybl, Cdc37l1, Snrpa1, Nubp1, Dpf1, Dixdc1, Znrf4, Tmco1, Rtn4rl1, Poli, Gpr68, Dph1, Acsl1, Tbrg1, Sde2,
Rragd, Pet117, Nim1k, Mis12, Mapk1, Malt1, Magee2, Lrch1, Kat14, Fam174a, Derl2, Ap1s3, Zfp668, Zfp646, Wdhd1, Wapl, Tmem43, Tmem254, Socs4, Snrpb, Snap91, Slc25a24, Rsph3a, Polk, Pigv,
Krtap4-2, Got1, Epha6, E130308A19Rik, Dynlrb1, Cyp51, Cox5a, Chchd4, Cert1, Ago3, Uspl1, Tnpo3, Tfam, Tent5a, Srcap, Sft2d3, Ppm1h, Ostm1, Matr3, Kbtbd3, Fus, Ak4, Aasdhppt, Usp8, Ulk3,
Ufl1, Ube2g1, Polr1f, Tspyl1, Trim23, Trappc13, Tomt, Tmem62, Tmem33, Tm2d1, Timm8b, Tcaim, Tank, Snrnp70, Smu1, Shld3, Sgf29, Serp1, Sec23ip, Sdhd, Scyl2, Rps5, Rpp38, Rnf225, Rmdn2,
Rmdn1, Ripk2, Rbm48, Rab7, Rab11fip2, Psmg4, Psat1, Prpf38a, Prdx6, Polr3b, Pnp, Pex1, Pdp2, Pdcd2, Pcca, Orc1, Nsun6, Nipa2, Mrpl48, Mios, Mfsd8, Mcmbp, Lancl2, Lamtor1, Hspa4l,
Hexa, Gtf2f2, Gtf2a2, Qtman, Gnpat, Eif2a, Ddx24, D1Pas1, Ctsc, Commd1, Cep85l, Cenpw, Cdk11b, Ccdc34, Capn7, Artn, Arl5b, Arf4, Ankrd40, Acbd7, Fsaf1, Vwa8, Ube2q2, Tnrc6c, Tmem250,
Snrpg, Slain1, Sf3b5, Pttg1ip, Ppa1, Nfat5, Ubtd2, Tsen15, Tdp1, Tacstd2, Spg7, Slc37a1, Sh3bp5, Rps24, Polr3a, Pcdha4, Med26, Lrrfip1, Lmnb1, Inpp1, Pcdha4b, Efcab11, Dtnbp1, C5ar2, Anks3,
Ahr, Dnaaf8, Zxdc, Tfb2m, Sod2, Slc25a31, Rpl9, Plk2, Ogfod1, Nudt21, Lipt2, Lias, Fgfbp3, Exd2, Esco1, Dffb, Cnst, Cep104, Cacybp, Avpr1a, Vps33a, Ubn1, Stard7, Soat1, Slc35b4,
Rps27l, Rock1, Irf2bpl, Glyr1, Gls, Gca, Gas2, Fancf, Dipk2a, Camk4, 2410002F23Rik, Tyw1, Ttll12, Stt3b, Slc2a1, Sbds, Parp16, Mrfap1, Egln3, Smc4, Sec31a, Pradc1, Lat, Il17d, Ift80,
Fubp3, Cct7, Birc6, Aplp2, Zfp867, Zfp821, Zc3hav1, Trmt1l, Trappc8, Swt1, Rcbtb1, Psmg2, Psma3, Prpf8, Pmm1, Kat6b, Ist1, Clk4, Cep76, Bin2, BC049762, Arsb, Arid1a

Factor: Hdac7 (histone deacetylase 7)
